Disease: spindle cell rhabdomyosarcoma
Species: Homo sapiens
Database: Rat Genome Database disease ontology annotations
Description: A rhabdomyosarcoma that is characterized by the presence of whorls of spindle cells forming a storiform pattern. In children it usually arises in the paratesticular region. In adults it usually arises from the deep soft tissues in the head and neck.
Identifier: DOID:3260
Synonyms: rhabdomyosarcoma, spindle cell/sclerosing type; sclerosing rhabdomyosarcoma; spindle cell/sclerosing rhabdomyosarcoma; Synonym Rhabdomyosarcoma, spindle cell/sclerosing type
Parent terms: is a rhabdomyosarcoma
Evidence codes: IAGP association of genotype and phenotype

Genes annotated directly (1):
- MYOD1 (myogenic differentiation 1): IAGP from ClinVar PMID:24272621
